# DMBX1 (diencephalon/mesencephalon homeobox 1)

Organism: Homo sapiens
Source: ChEA3 tissue library, urinary
Content: genes co-expressed with the factor in samples of this tissue

Co-expressed genes (300):
CTD-2547L16.3, FOXR1, ICAM4, TMEM105, TSSK1A, RP11-567M21.3, CICP9, RSPH6A, HSPE1P10, OR1AB1P, NUDT19, LA16C-431H6.6, PGAM1P12, CYCSP12, RCC2P7, PDCD6IPP2, CYP3A43, ETF1P1, PIGCP2, MSS51, ABHD17AP3, CACNA1A, TP53TG5, RP11-335F8.2, OTP,
ARSK, ADAM29, NOXO1, ELK2AP, RP13-198D9.4, RP11-533K11.1, ACTMAP, KB-1517D11.2, FKRP, RP11-454K7.2, CICP5, IBA57, RBM17P1, OR8S1, SAMD4B, CICP26, MDS2, INPP5E, C19orf47, ZNF716, RP1-303A1.1, TBPL2, H2AC3P, RP11-254A17.1, PIP5KL1,
AL353898.1, ABC7-42404400C24.1, RPS26P28, RPSAP46, HERC2P10, FUT1, RPSAP4, AOC2, PROSER3, TMEM217, RP11-12D5.5, PTCD1, CICP18, PBOV1, GAPDHP2, EEF1GP5, P2RY11, AC003002.4, RP11-473P24.2, ABHD17AP5, ASB6, KCNJ14, RP3-337H4.6, AC103564.6, CCDC166,
RPSAP2, TUBB8P4, RP3-347M6.2, YTHDF2P1, RPL27AP5, BARHL1, LRFN3, LHFPL4, NOC2LP2, MNX1, RP11-778D9.4, RP11-849F2.7, PUS1, RP11-206P5.2, AC074019.2, TTLL10, RPS2P48, RP5-859M6.1, IRGQ, RPS2P6, BAK1P2, AK4P5, PHB1P3, RP11-627K11.1, RP11-125H8.1,
CTD-2571E19.3, RP11-545M17.3, SPACA4, TNFRSF9, AP001331.1, HINT3, NBR2, KLHL26, RP11-266I3.1, RP11-621H8.2, GGN, TUBB8P8, HNRNPA1P2, FSCN1P1, IAPP, RP11-14K2.1, FOXK1, PBX2P1, UPF3AP1, RP5-961K14.2, SPACA9, IZUMO1, CCDC120, COG8, MARCHF9,
TSPAN10, GNG13, RP11-566K19.8, ZNF90P3, ZBTB12BP, DUSP28, LRRC37A9P, FKBP4P7, E2F2, OPA3, XRCC6P5, CTD-2375G15.1, CHCHD2P11, FMR1, RP11-2C24.5, CA15P1, WBP1LP6, IFT81, RP11-863N1.4, RP11-90H3.1, AC110926.4, RP3-425P12.4, MS4A4E, RP11-606M12.1, ZNF101,
AC083899.1, TBXA2R, AC136289.1, RP11-289I10.2, TUBBP10, RPAP1, POU5F1P2, MAP2K1P1, RP1-232L24.4, FCRL2, RPS7P1, MILR1, PRELID3BP6, RPS18P13, RPS12P28, CNBD2, MYCLP2, ANKRD54, FNDC8, COX6B2, PNLIPP1, PHB1P11, GTPBP3, ABCD1P3, CICP13,
EMC3, AC024592.12, MORN3, HMGB2P1, TUBBP1, HMGB1P39, AP002414.1, MTND2P12, AC111200.2, SLC36A3, EEF1A1P8, SPATA21, HNRNPA1P26, RP11-476M19.1, YAP1P1, AMD1P4, RP1-152L7.8, ELMO2P1, KLK10, SMIM45, POMK, TASL, BCLAF1P2, RP11-578F21.10, PIN1P1,
RP11-60C6.3, MED15P9, FBXL18, SLX9P3, RPL3P11, RPS24P13, NPM1P14, CICP17, FBXO43, GNG4, RP11-108F13.2, TONSL, NOA1, CTD-3233P19.7, IDO2, AC068044.1, PROP1, MTCO1P55, FEN1P1, CSNK1G2P1, MRPS16P2, MAP1S, RP11-791G16.2, ZNF646P1, MAGEB10,
PPP1R26P1, DNAJC14, MAPK6P4, C2orf80, RP11-430G17.1, CASP7, FEM1AP2, PAICSP6, C9orf85, EPHA10, RPS20P22, FAM131A, ARPIN, DHRS7B, DUX4L21, NF1P5, TSLIG3C, NUS1P3, GREB1, KIF26A, RP11-192M23.1, TYW5, C3orf70, ARHGEF4, ZNF419,
ZNF687, RPS11P5, OR7E33P, PANO1, ZBTB3, MYL10, TMC1, RP11-435F17.1, CNN2P12, TRIM65, SPACA7, GRPEL2P3, SLC2A3P1, C19orf44, RP11-333E13.4, AC003006.7, AP5S1, XXBAC-BCX105G6.12, GALR2, INSM1, AC009967.3, GFI1B, RP11-44D5.1, MAST1, PKN1,
EPN1, RP11-439L8.2, RP11-528A10.1, FANCD2OS, AC073551.1, NRDE2, SOCS7, CTD-3148I10.9, ZNF707, BTF3P4, FCGR2A, GDF1, CDC20P1, PSPN, KIF18B, CABP4, LMTK2, RP11-134K1.2, RP11-347J14.4, KIAA1958, SPAG11B, PLA2G2C, GABPB2, SETP14, PLCXD1
